# adult fat body development

Organism: Drosophila melanogaster
Source: Gene Ontology annotations
Aspect: biological process
Evidence codes: IMP mutant phenotype

The process whose specific outcome is the progression of the adult fat body over time, from its formation to the mature structure. Larval fat body cells that remain at eclosion degenerate in the first 2 to 4 days of adult life, leaving behind the smaller cells of the adult fat body.

Genes annotated directly (2):
- Mmp1 (Matrix metalloproteinase 1): involved in, IMP PMID:25520167
- Mmp2 (Matrix metalloproteinase 2): involved in, IMP PMID:25520167

Identifier: GO:0007505
Parent terms: is a fat body development
